Organism: Homo sapiens
Source: Gene Ontology annotations
Aspect: cellular component
Evidence codes: IBA biological aspect of ancestor; IDA direct assay; IEA electronic annotation; IPI physical interaction

Genes annotated directly (34):
- PRPF4: part of, IDA PMID:23793891; IPI PMID:30975767; IBA
- SNRPG (small nuclear ribonucleoprotein polypeptide G): part of, IDA PMID:26912367; IPI PMID:30975767
- PRPF31 (pre-mRNA processing factor 31): part of, IDA PMID:11867543; IDA PMID:23793891; IDA PMID:26912367; IPI PMID:30975767; 1 more
- PRPF18 (pre-mRNA processing factor 18): part of, IBA
- SNRPD1 (small nuclear ribonucleoprotein D1 polypeptide): part of, IDA PMID:26912367; IPI PMID:30975767
- SART1: part of, IPI PMID:30975767; IEA; IBA
- DDX23 (DEAD-box helicase 23): part of, IPI PMID:30975767; IDA PMID:9409622
- ZMAT2 (zinc finger matrin-type 2): part of, IBA
- TXNL4A (thioredoxin like 4A): part of, IDA PMID:26912367; IPI PMID:30975767; IEA; IBA
- SNRPD3 (small nuclear ribonucleoprotein D3 polypeptide): part of, IDA PMID:26912367; IPI PMID:30975767
- PPIH (peptidylprolyl isomerase H): part of, IDA PMID:9570313
- PRPF6 (pre-mRNA processing factor 6): part of, IDA PMID:10788320; IPI PMID:30975767; IBA
- SNRPD2 (small nuclear ribonucleoprotein D2 polypeptide): part of, IDA PMID:26912367; IPI PMID:30975767; IBA
- LSM3 (LSM3 homolog, U6 small nuclear RNA and mRNA degradation associated): part of, IDA PMID:10369684; IDA PMID:10523320; IDA PMID:26912367; IPI PMID:30975767; 1 more
- LSM4 (LSM4 homolog, U6 small nuclear RNA and mRNA degradation associated): part of, IDA PMID:26912367; IPI PMID:30975767
- LSM7 (LSM7 homolog, U6 small nuclear RNA and mRNA degradation associated): part of, IDA PMID:26912367; IPI PMID:30975767
- PRPF3 (pre-mRNA processing factor 3): part of, IDA PMID:26912367; IPI PMID:30975767; IEA; IBA
- SNRPF (small nuclear ribonucleoprotein polypeptide F): part of, IDA PMID:26912367; IPI PMID:30975767
- LSM5 (LSM5 homolog, U6 small nuclear RNA and mRNA degradation associated): part of, IDA PMID:26912367; IPI PMID:30975767; IBA
- TXNL4B (thioredoxin like 4B): part of, IEA; IBA
- RBM42 (RNA binding motif protein 42): part of, IPI PMID:30975767
- EFTUD2 (elongation factor Tu GTP binding domain containing 2): part of, IDA PMID:23793891; IPI PMID:30975767; IBA
- LSM8 (LSM8 homolog, U6 small nuclear RNA associated): part of, IDA PMID:26912367; IPI PMID:30975767; IEA; IBA
- SNRPN (small nuclear ribonucleoprotein polypeptide N): part of, IBA
- SNRNP27 (small nuclear ribonucleoprotein U4/U6.U5 subunit 27): part of, IPI PMID:30975767
- USP39 (ubiquitin specific peptidase 39): part of, IDA PMID:11350945; IDA PMID:26912367; IPI PMID:30975767
- SNRNP40 (small nuclear ribonucleoprotein U5 subunit 40): part of, IPI PMID:30975767
- SNRPE (small nuclear ribonucleoprotein polypeptide E): part of, IDA PMID:26912367; IPI PMID:30975767; IBA
- SNRNP200 (small nuclear ribonucleoprotein U5 subunit 200): part of, IDA PMID:23793891; IPI PMID:30975767
- LSM2 (LSM2 homolog, U6 small nuclear RNA and mRNA degradation associated): part of, IDA PMID:10523320; IDA PMID:26912367; IPI PMID:30975767; IBA
- SNRPB (small nuclear ribonucleoprotein polypeptides B and B1): part of, IDA PMID:26912367; IPI PMID:30975767; IBA
- PRPF8 (pre-mRNA processing factor 8): part of, IDA PMID:23793891; IPI PMID:30975767
- LSM6 (LSM6 homolog, U6 small nuclear RNA and mRNA degradation associated): part of, IDA PMID:26912367; IPI PMID:30975767; IBA
- SNU13 (small nuclear ribonucleoprotein 13): part of, IDA PMID:26912367; IPI PMID:30975767; IBA

Genes annotated directly: part of, IEA (32):
ATP1A1-AS1, C1RL-AS1, CYP1B1-AS1, ENO1-AS1, Homo sapiens (human) HSALNT0001802, Homo sapiens (human) HSALNT0001803, Homo sapiens (human) HSALNT0098818, Homo sapiens (human) HSALNT0143440, Homo sapiens (human) HSALNT0290304, Homo sapiens (human) HSALNT0290307, Homo sapiens (human) HSALNT0290308, Homo sapiens (human) HSALNT0290309, Homo sapiens (human) HSALNT0290310, Homo sapiens (human) ncRNA, Homo sapiens (human) non-coding RNA, Homo sapiens (human) non-protein coding lnc-HM13-3:1, Homo sapiens (human) novel transcript, LINC00265, LINC02580, LOC100132062, LOC105370088, LOC105370614, LOC105377596, LOC105378690, LOC107986337,
LOC107986528, LOC124902190, LOC124903091, LOC124903931, LOC124904972, LOC124906134, USP2-AS1

Shown not to apply (2):
- CD2BP2 (CD2 cytoplasmic tail binding protein 2): part of, IDA PMID:15840814
- SART3 (spliceosome associated factor 3, U4/U6 recycling protein): colocalizes with, IDA PMID:12032085

Complexes and other annotated entities (400):
- HSALNT0136206: part of, IEA
- HSALNT0287853: part of, IEA
- HSALNT0022464: part of, IEA
- HSALNT0152863: part of, IEA
- HSALNT0283853: part of, IEA
- HSALNT0175755: part of, IEA
- HSALNT0389253: part of, IEA
- HSALNT0051893: part of, IEA
- HSALNT0115825: part of, IEA
- HSALNT0013244: part of, IEA
- HSALNT0001804: part of, IEA
- HSALNT0073425: part of, IEA
- HSALNT0291918: part of, IEA
- HSALNT0112492: part of, IEA
- HSALNT0072066: part of, IEA
- HSALNT0009155: part of, IEA
- HSALNT0221816: part of, IEA
- HSALNT0185939: part of, IEA
- HSALNT0078105: part of, IEA
- HSALNT0212747: part of, IEA
- HSALNT0175896: part of, IEA
- HSALNT0066797: part of, IEA
- HSALNT0252531: part of, IEA
- HSALNT0122640: part of, IEA
- HSALNT0030642: part of, IEA
- HSALNT0123785: part of, IEA
- HSALNT0214375: part of, IEA
- HSALNT0154056: part of, IEA
- HSALNT0259861: part of, IEA
- HSALNT0308550: part of, IEA
- DLGAP1 antisense RNA 3: part of, IEA
- HSALNT0283283: part of, IEA
- HSALNT0073444: part of, IEA
- HSALNT0019794: part of, IEA
- HSALNT0082147: part of, IEA
- non-protein coding lnc-LRRTM1-14:1: part of, IEA
- HSALNT0150917: part of, IEA
- HSALNT0039335: part of, IEA
- HSALNT0177084: part of, IEA
- HSALNT0153946: part of, IEA
- HSALNT0405656: part of, IEA
- HSALNT0239200: part of, IEA
- HSALNT0091959: part of, IEA
- HSALNT0324299: part of, IEA
- HSALNT0346610: part of, IEA
- HSALNT0258361: part of, IEA
- HSALNT0199010: part of, IEA
- non-protein coding lnc-LYPD6-2:14: part of, IEA
- HSALNT0092018: part of, IEA
- HSALNT0123691: part of, IEA
- HSALNT0052055: part of, IEA
- HSALNT0060245: part of, IEA
- U4 spliceosomal RNA: part of, IEA
- HSALNT0123427: part of, IEA
- HSALNT0043864: part of, IEA
- HSALNT0291914: part of, IEA
- HSALNT0285507: part of, IEA
- HSALNT0067372: part of, IEA
- HSALNT0031787: part of, IEA
- HSALNT0144657: part of, IEA
- HSALNT0187615: part of, IEA
- non-protein coding lnc-ULBP3-3:1: part of, IEA
- non-protein coding lnc-ST3GAL6-1:4: part of, IEA
- non-protein coding lnc-NDUFS5-4:1: part of, IEA
- HSALNT0003801: part of, IEA
- HSALNT0017546: part of, IEA
- HSALNT0381272: part of, IEA
- HSALNT0204333: part of, IEA
- HSALNT0166727: part of, IEA
- non-protein coding lnc-METTL14-3:11: part of, IEA
- HSALNT0070657: part of, IEA
- HSALNT0121174: part of, IEA
- HSALNT0291917: part of, IEA
- HSALNT0101972: part of, IEA
- non-protein coding lnc-BARX2-3:1: part of, IEA
- non-protein coding lnc-AKT2-2:1: part of, IEA
- HSALNT0282650: part of, IEA
- HSALNT0141113: part of, IEA
- HSALNT0243416: part of, IEA
- HSALNT0116535: part of, IEA
- non-protein coding lnc-HBEGF-2:11: part of, IEA
- HSALNT0284800: part of, IEA
- HSALNT0082199: part of, IEA
- HSALNT0074326: part of, IEA
- novel transcript: part of, IEA
- HSALNT0138726: part of, IEA
- non-protein coding lnc-WNT10A-4:1: part of, IEA
- non-protein coding lnc-VMP1-8:1: part of, IEA
- HSALNT0197937: part of, IEA
- HSALNT0123838: part of, IEA
- HSALNT0140099: part of, IEA
- HSALNT0055963: part of, IEA
- HSALNT0267396: part of, IEA
- HSALNT0146977: part of, IEA
- HSALNT0193961: part of, IEA
- HSALNT0055024: part of, IEA
- HSALNT0080076: part of, IEA
- HSALNT0307287: part of, IEA
- HSALNT0031788: part of, IEA
- HSALNT0122641: part of, IEA
- HSALNT0187414: part of, IEA
- HSALNT0405654: part of, IEA
- HSALNT0018155: part of, IEA
- HSALNT0146948: part of, IEA
- HSALNT0129892: part of, IEA
- HSALNT0241013: part of, IEA
- HSALNT0177083: part of, IEA
- HSALNT0078442: part of, IEA
- HSALNT0016806: part of, IEA
- HSALNT0140857: part of, IEA
- HSALNT0221551: part of, IEA
- HSALNT0041751: part of, IEA
- HSALNT0269402: part of, IEA
- HSALNT0193753: part of, IEA
- non-protein coding lnc-ABCG5-4:1: part of, IEA
- HSALNT0060879: part of, IEA
- HSALNT0186765: part of, IEA
- HSALNT0262354: part of, IEA
- HSALNT0231980: part of, IEA
- HSALNT0245273: part of, IEA
- HSALNT0031696: part of, IEA
- HSALNT0094693: part of, IEA
- HSALNT0137273: part of, IEA
- non-protein coding lnc-NBN-2:1: part of, IEA
- HSALNT0124085: part of, IEA
- HSALNT0112930: part of, IEA
- HSALNT0122230: part of, IEA
- HSALNT0098954: part of, IEA
- HSALNT0264683: part of, IEA
- non-protein coding lnc-TF-3:1: part of, IEA
- HSALNT0222200: part of, IEA
- HSALNT0136207: part of, IEA
- PREDICTED lncRNA (TCONS_00003442): part of, IEA
- HSALNT0221823: part of, IEA
- HSALNT0177306: part of, IEA
- HSALNT0232746: part of, IEA
- HSALNT0232855: part of, IEA
- non-protein coding lnc-CEP57L1-3:1: part of, IEA
- non-protein coding lnc-ERI1-11:9: part of, IEA
- HSALNT0175756: part of, IEA
- HSALNT0094983: part of, IEA
- HSALNT0405655: part of, IEA
- HSALNT0055371: part of, IEA
- HSALNT0250796: part of, IEA
- HSALNT0010657: part of, IEA
- HSALNT0085890: part of, IEA
- HSALNT0175754: part of, IEA
- HSALNT0060110: part of, IEA
- HSALNT0160413: part of, IEA
- non-protein coding lnc-CCDC32-3:1: part of, IEA
- HSALNT0111787: part of, IEA
- U6: part of, IEA
- HSALNT0043406: part of, IEA
- HSALNT0026339: part of, IEA
- HSALNT0209233: part of, IEA
- HSALNT0253608: part of, IEA
- HSALNT0087546: part of, IEA
- HSALNT0143009: part of, IEA
- HSALNT0121843: part of, IEA
- HSALNT0095138: part of, IEA
- non-protein coding lnc-MRPS14-1:6: part of, IEA
- HSALNT0225894: part of, IEA
- HSALNT0241035: part of, IEA
- HSALNT0258362: part of, IEA
- HSALNT0159801: part of, IEA
- HSALNT0057192: part of, IEA
- HSALNT0381910: part of, IEA
- HSALNT0086243: part of, IEA
- HSALNT0086719: part of, IEA
- HSALNT0056941: part of, IEA
- HSALNT0098359: part of, IEA
- HSALNT0223948: part of, IEA
- HSALNT0078444: part of, IEA
- HSALNT0016774: part of, IEA
- HSALNT0277009: part of, IEA
- HSALNT0405653: part of, IEA
- non-protein coding lnc-HTR1D-1:1: part of, IEA
- HSALNT0407531: part of, IEA
- HSALNT0115228: part of, IEA
- HSALNT0125375: part of, IEA
- non-protein coding lnc-ANKRD30BL-3:3: part of, IEA
- HSALNT0273346: part of, IEA
- HSALNT0098955: part of, IEA
- HSALNT0126550: part of, IEA
- HSALNT0405657: part of, IEA
- non-protein coding lnc-AMMECR1L-3:1: part of, IEA
- HSALNT0254152: part of, IEA
- HSALNT0025492: part of, IEA
- HSALNT0193953: part of, IEA
- HSALNT0062050: part of, IEA
- novel transcript, sense intronic to FBXO16: part of, IEA
- HSALNT0098360: part of, IEA
- HSALNT0110797: part of, IEA
- HSALNT0030008: part of, IEA
- HSALNT0018521: part of, IEA
- HSALNT0182040: part of, IEA
- HSALNT0221824: part of, IEA
- HSALNT0209234: part of, IEA
- HSALNT0050797: part of, IEA
- HSALNT0073443: part of, IEA
- HSALNT0005121: part of, IEA
- HSALNT0143006: part of, IEA
- non-protein coding lnc-CCDC87-1:1: part of, IEA
- HSALNT0057188: part of, IEA
- HSALNT0105939: part of, IEA
- HSALNT0090234: part of, IEA
- HSALNT0084942: part of, IEA
- HSALNT0140856: part of, IEA
- HSALNT0030916: part of, IEA
- HSALNT0073987: part of, IEA
- HSALNT0111267: part of, IEA
- HSALNT0221550: part of, IEA
- HSALNT0061183: part of, IEA
- HSALNT0085889: part of, IEA
- HSALNT0190377: part of, IEA
- HSALNT0160415: part of, IEA
- HSALNT0034135: part of, IEA
- HSALNT0146207: part of, IEA
- HSALNT0109507: part of, IEA
- HSALNT0059211: part of, IEA
- ATOH7: part of, IEA
- HSALNT0185247: part of, IEA
- HSALNT0272177: part of, IEA
- HSALNT0229773: part of, IEA
- HSALNT0024628: part of, IEA
- HSALNT0221825: part of, IEA
- HSALNT0085891: part of, IEA
- HSALNT0153723: part of, IEA
- HSALNT0212540: part of, IEA
- HSALNT0284801: part of, IEA
- HSALNT0313101: part of, IEA
- HSALNT0152858: part of, IEA
- HSALNT0407529: part of, IEA
- HSALNT0158003: part of, IEA
- HSALNT0291560: part of, IEA
- HSALNT0163475: part of, IEA
- HSALNT0284764: part of, IEA
- HSALNT0104192: part of, IEA
- HSALNT0268826: part of, IEA
- HSALNT0010650: part of, IEA
- HSALNT0141087: part of, IEA
- non-protein coding lnc-MAP10-6:1: part of, IEA
- HSALNT0122642: part of, IEA
- HSALNT0239726: part of, IEA
- HSALNT0291916: part of, IEA
- HSALNT0045530: part of, IEA
- HSALNT0200550: part of, IEA
- HSALNT0032382: part of, IEA
- HSALNT0284425: part of, IEA
- non-protein coding lnc-MRPS14-1:3: part of, IEA
- HSALNT0208985: part of, IEA
- HSALNT0116584: part of, IEA
- HSALNT0151042: part of, IEA
- HSALNT0214485: part of, IEA
- HSALNT0219398: part of, IEA
- HSALNT0064110: part of, IEA
- HSALNT0143089: part of, IEA
- non-protein coding lnc-IDNK-3:2: part of, IEA
- HSALNT0365175: part of, IEA
- HSALNT0102643: part of, IEA
- HSALNT0381274: part of, IEA
- HSALNT0016306: part of, IEA
- HSALNT0152862: part of, IEA
- non-protein coding lnc-HBEGF-2:8: part of, IEA
- HSALNT0296673: part of, IEA
- HSALNT0111476: part of, IEA
- HSALNT0124750: part of, IEA
- non-protein coding lnc-MAP10-6:2: part of, IEA
- HSALNT0208988: part of, IEA
- HSALNT0254127: part of, IEA
- HSALNT0175426: part of, IEA
- HSALNT0150454: part of, IEA
- HSALNT0143335: part of, IEA
- HSALNT0268028: part of, IEA
- HSALNT0095137: part of, IEA
- non-protein coding lnc-AMMECR1L-3:2: part of, IEA
- non-protein coding lnc-WNT10A-4:3: part of, IEA
- HSALNT0280566: part of, IEA
- HSALNT0329790: part of, IEA
- HSALNT0210641: part of, IEA
- HSALNT0031409: part of, IEA
- HSALNT0041984: part of, IEA
- HSALNT0070003: part of, IEA
- HSALNT0134887: part of, IEA
- HSALNT0339134: part of, IEA
- HSALNT0140858: part of, IEA
- HSALNT0039227: part of, IEA
- HSALNT0043408: part of, IEA
- HSALNT0286332: part of, IEA
- HSALNT0176499: part of, IEA
- HSALNT0386364: part of, IEA
- novel transcript, antisense to ORAI1: part of, IEA
- HSALNT0177704: part of, IEA
- HSALNT0258363: part of, IEA
- non-protein coding lnc-RPUSD4-1:1: part of, IEA
- non-protein coding lnc-COX5B-2:3: part of, IEA
- non-protein coding lnc-PLA2G1B-2:3: part of, IEA
- non-protein coding lnc-LYPD6-2:8: part of, IEA
- HSALNT0159042: part of, IEA
- HSALNT0252051: part of, IEA
- HSALNT0141563: part of, IEA
- non-protein coding lnc-IDNK-3:4: part of, IEA
- PREDICTED lncRNA (TCONS_00019049): part of, IEA
- HSALNT0064948: part of, IEA
- HSALNT0221578: part of, IEA
- HSALNT0111135: part of, IEA
- HSALNT0159032: part of, IEA
- HSALNT0006116: part of, IEA
- HSALNT0259924: part of, IEA
- HSALNT0053314: part of, IEA
- HSALNT0015518: part of, IEA
- non-protein coding lnc-ST3GAL6-1:3: part of, IEA
- HSALNT0004989: part of, IEA
- HSALNT0030009: part of, IEA
- HSALNT0152857: part of, IEA
- non-protein coding lnc-ST3GAL6-1:5: part of, IEA
- HSALNT0135107: part of, IEA
- HSALNT0141371: part of, IEA
- HSALNT0062071: part of, IEA
- HSALNT0138131: part of, IEA
- HSALNT0051432: part of, IEA
- HSALNT0032374: part of, IEA
- HSALNT0280495: part of, IEA
- HSALNT0160414: part of, IEA
- HSALNT0009091: part of, IEA
- HSALNT0296672: part of, IEA
- HSALNT0286626: part of, IEA
- non-coding RNA: part of, IEA
- HSALNT0008447: part of, IEA
- HSALNT0161280: part of, IEA
- HSALNT0024936: part of, IEA
- HSALNT0143010: part of, IEA
- HSALNT0305736: part of, IEA
- HSALNT0013697: part of, IEA
- HSALNT0231272: part of, IEA
- HSALNT0381273: part of, IEA
- HSALNT0258360: part of, IEA
- long intergenic non-protein coding RNA 2584: part of, IEA
- HSALNT0060109: part of, IEA
- HSALNT0180850: part of, IEA
- HSALNT0135935: part of, IEA
- HSALNT0285615: part of, IEA
- HSALNT0116588: part of, IEA
- HSALNT0031794: part of, IEA
- HSALNT0094990: part of, IEA
- HSALNT0019795: part of, IEA
- HSALNT0187469: part of, IEA
- HSALNT0143005: part of, IEA
- HSALNT0075185: part of, IEA
- HSALNT0108685: part of, IEA
- HSALNT0086178: part of, IEA
- HSALNT0273347: part of, IEA
- HSALNT0017841: part of, IEA
- HSALNT0167998: part of, IEA
- HSALNT0205835: part of, IEA
- HSALNT0251735: part of, IEA
- HSALNT0168533: part of, IEA
- HSALNT0071047: part of, IEA
- HSALNT0111271: part of, IEA
- non-protein coding lnc-PLA2G1B-2:1: part of, IEA
- non-protein coding lnc-FAM84B-86:1: part of, IEA
- HSALNT0188964: part of, IEA
- HSALNT0105940: part of, IEA
- HSALNT0229779: part of, IEA
- non-protein coding lnc-MPP7-9:2: part of, IEA
- HSALNT0051865: part of, IEA
- HSALNT0227264: part of, IEA
- HSALNT0188640: part of, IEA
- HSALNT0053313: part of, IEA
- HSALNT0313102: part of, IEA
- non-protein coding lnc-DPRX-2:1: part of, IEA
- HSALNT0175560: part of, IEA
- Homo sapiens: part of, IEA
- HSALNT0011403: part of, IEA
- HSALNT0174351: part of, IEA
- HSALNT0407530: part of, IEA
- HSALNT0291915: part of, IEA
- HSALNT0097948: part of, IEA
- HSALNT0208478: part of, IEA
- non-protein coding lnc-EED-4:1: part of, IEA
- HSALNT0123167: part of, IEA
- HSALNT0165700: part of, IEA
- HSALNT0046442: part of, IEA
- HSALNT0103125: part of, IEA
- HSALNT0073442: part of, IEA
- HSALNT0254446: part of, IEA
- HSALNT0128148: part of, IEA
- HSALNT0110261: part of, IEA
- HSALNT0211511: part of, IEA
- non-protein coding lnc-PCSK1-1:2: part of, IEA
- HSALNT0282516: part of, IEA
- non-protein coding lnc-MLLT10-8:1: part of, IEA
- HSALNT0285419: part of, IEA
- HSALNT0264887: part of, IEA
- HSALNT0102103: part of, IEA
- HSALNT0063951: part of, IEA
- HSALNT0294860: part of, IEA
- U6 snRNA from Homo sapiens (PDB 8QXD, chain 6): part of, IEA
- HSALNT0096702: part of, IEA
- HSALNT0159838: part of, IEA

GO term: U4/U6 x U5 tri-snRNP complex
A ribonucleoprotein complex that is formed by the association of the U4/U6 and U5 snRNPs.
Identifier: GO:0046540
Synonyms: U4/U6.U5 snRNP complex
Parent terms: is a spliceosomal tri-snRNP complex
